Organism: Saccharomyces cerevisiae S288C
Source: Gene Ontology annotations
Aspect: cellular component
Evidence codes: IBA biological aspect of ancestor; IDA direct assay; IEA electronic annotation; IMP mutant phenotype; IPI physical interaction

Genes annotated directly (12):
- POP7: part of, IPI with POP5 PMID:17881380; IPI with POP8 PMID:17881380; IPI with POP4 PMID:17881380; IPI with RPP1 PMID:17881380; 9 more
- SNM1 (Snm1p): part of, IPI with POP7 PMID:11880623; IPI with POP4 PMID:11880623; IPI with RPP1 PMID:11880623; IPI with POP6 PMID:11880623; 8 more
- POP3 (Pop3p): part of, IPI with POP5 PMID:17881380; IPI with POP8 PMID:17881380; IPI with POP7 PMID:17881380; IPI with POP4 PMID:17881380; 7 more
- RPP1 (RNA-binding RNA processing protein RPP1): part of, IPI with POP5 PMID:17881380; IPI with POP8 PMID:17881380; IPI with POP7 PMID:17881380; IPI with POP6 PMID:17881380; 6 more
- NME1 (ncRNA): part of, IDA PMID:1398074; IEA
- POP1: part of, IPI with POP5 PMID:17881380; IPI with POP7 PMID:17881380; IPI with POP4 PMID:17881380; IPI with RPP1 PMID:17881380; 8 more
- POP6: part of, IPI with POP5 PMID:17881380; IPI with POP8 PMID:17881380; IPI with POP4 PMID:17881380; IPI with RPP1 PMID:17881380; 5 more
- POP4 (RNase P/RNase MRP complex subunit): part of, IPI with POP5 PMID:17881380; IPI with POP8 PMID:17881380; IPI with POP7 PMID:17881380; IPI with RPP1 PMID:17881380; 9 more
- POP8: part of, IPI with POP5 PMID:17881380; IPI with POP7 PMID:17881380; IPI with RPP1 PMID:17881380; IPI with POP6 PMID:17881380; 5 more
- PSP2 (Psp2p): part of, IBA
- RMP1 (Rmp1p): part of, IDA PMID:15637077; IPI with POP5 PMID:17881380; IPI with POP7 PMID:17881380; IPI with POP4 PMID:17881380; 6 more
- POP5 (RNA-binding protein POP5): part of, IDA PMID:11413139; IPI with POP8 PMID:17881380; IPI with POP7 PMID:17881380; IPI with RPP1 PMID:17881380; 6 more

GO term: ribonuclease MRP complex
A ribonucleoprotein complex that contains an RNA molecule of the snoRNA family, and cleaves the rRNA precursor as part of rRNA transcript processing. It also has other roles: In S. cerevisiae it is involved in cell cycle-regulated degradation of daughter cell-specific mRNAs, while in mammalian cells it also enters the mitochondria and processes RNAs to create RNA primers for DNA replication.
Identifier: GO:0000172
Synonyms: ribonuclease mitochondrial RNA processing complex; RNase MRP complex
Parent terms: is a sno(s)RNA-containing ribonucleoprotein complex; is a endoribonuclease complex
